Impacted cerumen
Homo sapiens, Enrichr library PheWeb 2019

Set type: genes mapped to variants associated with a trait
Resource: http://pheweb.sph.umich.edu/

Genes (17):
ADGRG7, CDH4, RAB18, NCLN, LIPG, TFEC, RLF, TFG, LRMDA, FOXA2, PRKCA, CAV2, ABI3BP, FRG1, TES, TMOD1, RP11-410N8.4
